Organism: Homo sapiens
Source: Enrichr library Rummagene kinases
Set type: gene sets mined from supplementary tables of open-access papers
Resource: https://rummagene.com/

Genes (32):
- EGF (epidermal growth factor)
- NGF (nerve growth factor)
- L1CAM (L1 cell adhesion molecule)
- NRAS (NRAS proto-oncogene, GTPase)
- PIK3CA (phosphatidylinositol-4,5-bisphosphate 3-kinase catalytic subunit alpha)
- LIMK2 (LIM domain kinase 2)
- GNAZ (G protein subunit alpha z)
- ITGAE (integrin subunit alpha E)
- WNT2B (Wnt family member 2B)
- PTCH1 (patched 1)
- SHANK2 (SH3 and multiple ankyrin repeat domains 2)
- ARPC4 (actin related protein 2/3 complex subunit 4)
- ATM (ATM serine/threonine kinase)
- NTF3 (neurotrophin 3)
- PDGFC (platelet derived growth factor C)
- GNA11 (G protein subunit alpha 11)
- WNT5A (Wnt family member 5A)
- PIK3R6 (phosphoinositide-3-kinase regulatory subunit 6)
- RASSF5 (Ras association domain family member 5)
- ITGAV (integrin subunit alpha V)
- PRKD3 (protein kinase D3)
- PAK1 (p21 (RAC1) activated kinase 1)
- ABLIM1 (actin binding LIM protein 1)
- ITGA5 (integrin subunit alpha 5)
- GNB3 (G protein subunit beta 3)
- PPP3CC (protein phosphatase 3 catalytic subunit gamma)
- ARPC5L (actin related protein 2/3 complex subunit 5 like)
- EPHB2 (EPH receptor B2)
- RHOD (ras homolog family member D)
- WNT9A (Wnt family member 9A)
- ITGB3 (integrin subunit beta 3)
- UNC5B (unc-5 netrin receptor B)

Gene list: PMC4640865-pone.0142693.s006.docx-0-PRKCI PRKCI
Study: PMC4640865
